Organism: Bos taurus
Source: Gene Ontology annotations
Aspect: biological process
Evidence codes: IEA electronic annotation

Genes annotated directly: involved in, IEA (4):
A0AAA9TJD5, COMMD1, NEDD4L, OSR1

GO term: negative regulation of sodium ion transmembrane transport
Any process that stops, prevents or reduces the frequency, rate or extent of sodium ion transmembrane transport.
Identifier: GO:1902306
Synonyms: down regulation of sodium ion membrane transport; down regulation of sodium ion transmembrane transport; down-regulation of sodium ion membrane transport; down-regulation of sodium ion transmembrane transport; downregulation of sodium ion membrane transport; downregulation of sodium ion transmembrane transport
Parent terms: is a negative regulation of sodium ion transport; is a regulation of sodium ion transmembrane transport; is a negative regulation of cation transmembrane transport
Regulates: negatively regulates sodium ion transmembrane transport
Child terms with annotated genes: negative regulation of sodium ion import across plasma membrane (1)
